Organism: Homo sapiens
Source: miEAA, GO Annotations indirect mature

microRNAs (228):
hsa-let-7b-5p, hsa-miR-103a-2-5p, hsa-miR-103a-3p, hsa-miR-106a-5p, hsa-miR-106b-5p, hsa-miR-10a-5p, hsa-miR-1200, hsa-miR-122-3p, hsa-miR-122-5p, hsa-miR-1224-3p, hsa-miR-1225-3p, hsa-miR-1229-3p, hsa-miR-124-3p, hsa-miR-1257, hsa-miR-1260a, hsa-miR-1260b, hsa-miR-1267, hsa-miR-1272, hsa-miR-128-3p, hsa-miR-1285-5p, hsa-miR-129-5p, hsa-miR-1292-3p, hsa-miR-1304-3p, hsa-miR-1321, hsa-miR-1343-5p,
hsa-miR-136-5p, hsa-miR-143-5p, hsa-miR-147a, hsa-miR-153-3p, hsa-miR-155-5p, hsa-miR-15b-5p, hsa-miR-16-5p, hsa-miR-17-5p, hsa-miR-1825, hsa-miR-1908-5p, hsa-miR-192-3p, hsa-miR-194-3p, hsa-miR-199a-5p, hsa-miR-199b-5p, hsa-miR-19a-5p, hsa-miR-19b-1-5p, hsa-miR-19b-2-5p, hsa-miR-208a-5p, hsa-miR-208b-5p, hsa-miR-20a-5p, hsa-miR-20b-5p, hsa-miR-212-5p, hsa-miR-216a-5p, hsa-miR-219b-3p, hsa-miR-221-3p,
hsa-miR-24-3p, hsa-miR-25-5p, hsa-miR-26b-5p, hsa-miR-27a-5p, hsa-miR-27b-5p, hsa-miR-29b-1-5p, hsa-miR-302a-3p, hsa-miR-302b-3p, hsa-miR-302b-5p, hsa-miR-302c-3p, hsa-miR-302d-3p, hsa-miR-302d-5p, hsa-miR-302e, hsa-miR-302f, hsa-miR-3135b, hsa-miR-3141, hsa-miR-3150a-3p, hsa-miR-3156-5p, hsa-miR-3157-5p, hsa-miR-3175, hsa-miR-3194-3p, hsa-miR-32-5p, hsa-miR-331-3p, hsa-miR-335-3p, hsa-miR-34a-5p,
hsa-miR-34b-3p, hsa-miR-34c-5p, hsa-miR-3609, hsa-miR-3612, hsa-miR-3613-3p, hsa-miR-3652, hsa-miR-3663-3p, hsa-miR-3664-3p, hsa-miR-3667-3p, hsa-miR-367-5p, hsa-miR-3671, hsa-miR-3672, hsa-miR-3679-3p, hsa-miR-3714, hsa-miR-372-3p, hsa-miR-373-3p, hsa-miR-375-3p, hsa-miR-3925-3p, hsa-miR-3943, hsa-miR-3974, hsa-miR-409-3p, hsa-miR-4267, hsa-miR-4270, hsa-miR-4279, hsa-miR-4284,
hsa-miR-4292, hsa-miR-4294, hsa-miR-431-5p, hsa-miR-4312, hsa-miR-432-5p, hsa-miR-4324, hsa-miR-4422, hsa-miR-4423-5p, hsa-miR-4428, hsa-miR-4430, hsa-miR-4433a-3p, hsa-miR-4433a-5p, hsa-miR-4438, hsa-miR-4441, hsa-miR-4445-5p, hsa-miR-4448, hsa-miR-4480, hsa-miR-4524a-3p, hsa-miR-4539, hsa-miR-4652-3p, hsa-miR-4667-5p, hsa-miR-4682, hsa-miR-4691-5p, hsa-miR-4695-5p, hsa-miR-4700-5p,
hsa-miR-4708-3p, hsa-miR-4710, hsa-miR-4722-5p, hsa-miR-4739, hsa-miR-4740-3p, hsa-miR-4756-5p, hsa-miR-4762-5p, hsa-miR-4766-5p, hsa-miR-4768-3p, hsa-miR-4776-3p, hsa-miR-4783-5p, hsa-miR-4796-3p, hsa-miR-488-3p, hsa-miR-5004-3p, hsa-miR-504-3p, hsa-miR-505-3p, hsa-miR-505-5p, hsa-miR-5090, hsa-miR-510-5p, hsa-miR-512-3p, hsa-miR-512-5p, hsa-miR-515-5p, hsa-miR-5196-3p, hsa-miR-519d-3p, hsa-miR-519e-5p,
hsa-miR-520a-3p, hsa-miR-520b-3p, hsa-miR-520c-3p, hsa-miR-520d-3p, hsa-miR-520e-3p, hsa-miR-524-3p, hsa-miR-525-3p, hsa-miR-526b-3p, hsa-miR-541-5p, hsa-miR-544b, hsa-miR-548ah-5p, hsa-miR-548e-5p, hsa-miR-5681a, hsa-miR-5691, hsa-miR-574-5p, hsa-miR-578, hsa-miR-607, hsa-miR-615-3p, hsa-miR-627-3p, hsa-miR-641, hsa-miR-650, hsa-miR-6501-5p, hsa-miR-6511a-3p, hsa-miR-6511b-3p, hsa-miR-658,
hsa-miR-660-3p, hsa-miR-663a, hsa-miR-670-3p, hsa-miR-6728-3p, hsa-miR-6730-5p, hsa-miR-6734-3p, hsa-miR-6736-3p, hsa-miR-6753-5p, hsa-miR-6754-5p, hsa-miR-6763-5p, hsa-miR-6775-5p, hsa-miR-6778-3p, hsa-miR-6784-3p, hsa-miR-6787-5p, hsa-miR-6791-3p, hsa-miR-6791-5p, hsa-miR-6792-3p, hsa-miR-6799-5p, hsa-miR-6805-3p, hsa-miR-6807-5p, hsa-miR-6808-5p, hsa-miR-6809-5p, hsa-miR-6818-5p, hsa-miR-6819-3p, hsa-miR-6825-5p,
hsa-miR-6826-3p, hsa-miR-6829-3p, hsa-miR-6852-5p, hsa-miR-6862-3p, hsa-miR-6864-3p, hsa-miR-6867-5p, hsa-miR-6877-3p, hsa-miR-6888-5p, hsa-miR-6893-5p, hsa-miR-7-5p, hsa-miR-7113-5p, hsa-miR-7151-3p, hsa-miR-7161-3p, hsa-miR-744-3p, hsa-miR-744-5p, hsa-miR-766-3p, hsa-miR-7855-5p, hsa-miR-8055, hsa-miR-8057, hsa-miR-8068, hsa-miR-8089, hsa-miR-924, hsa-miR-92a-3p, hsa-miR-92b-3p, hsa-miR-93-5p,
hsa-miR-939-5p, hsa-miR-940, hsa-miR-98-5p

microRNA set: synaptic vesicle priming (GO:0016082)
